isozyme
Homo sapiens, Harmonizome dataset GeneRIF Biological Term Annotations

Set type: biological term
Association: gene-biological term associations from literature-supported statements describing functions of genes
Measurement: association by literature curation

Genes (42):
AADAC, ACP1, ADA, ADSS1, AKT1, CA1, CA6, CA7, CKM, CYP1A2, CYP2A6, FBP1, FBP2, GSK3B, HDAC10, HEXB, IMPDH1, MTHFD1L, NAT2, NEK2, NMNAT1, NMNAT3, OAS1, PCBD1, PDE8B,
PFKFB3, PIK3C2A, PIK3C2B, PIK3CG, PKLR, PKM, PLCH2, PLD1, PLD2, PRKAR1A, PRKAR2A, PRKCA, PRKCQ, PRKCZ, PTGS1, ST6GAL1, UGT2B7
